# PBX3 A549 HG19

Organism: Homo sapiens
Source: ChEA3, ENCODE ChIP-seq library
Content: genes bound by the factor in one ENCODE ChIP-seq experiment

Putative targets (1960):
ZSCAN25, ELMO2, OGDH, DUS1L, HIBADH, SPNS1, TCERG1, TEX22, TACO1, H2AC11, CDH15, FRA10AC1, FRMD5, STX5, EPHB3, MTMR4, ERAP1, ARHGAP19, TAF1B, BAX, KIAA0513, STX8, PACS1, POLR3G, H2AC12,
KDM5B, MLLT1, RPL28, ACTR3, RBM14, RPL11, BBS10, MOB3A, EIF4EBP1, FBH1, MIR4674, FAM76B, CLTC, FANCA, ATXN7L2, NIPAL3, PSKH1, MED30, RABEPK, MBD6, TMEM9, HMG20A, SIX2, TM2D2, ENSA,
KDM3A, ZZEF1, CEND1, CAND1, DYNLT2B, MEAK7, H3C2, HTT-AS, EGLN2, SLC25A19, MSANTD4, TSC1, FMNL3, RPL8, BRF2, YKT6, TBC1D5, PYGO2, KLHDC3, TMEM60, PRKAG1, ARHGEF10, IRX2, TAF10, NAP1L4,
HINT2, GGN, TERC, NISCH, ZBED5, PLS3, MRPS11, GSTZ1, TMEM70, MPV17, FKBP10, MTHFD1, TRIM65, KHDRBS2, STAM2, ATXN1L, CHRAC1, KLLN, GABPB1, SMAD3, CSRNP2, MBLAC2, SLC12A6, AMZ2, PPM1K,
ACTN1, MALAT1, ABCA5, SLC35E3, SRR, INTS6, MPHOSPH10, AKAP8, ARMCX5-GPRASP2, UBE2C, POMT2, BUD13, DCTN4, RALGPS1, SKP1, FAM111B, SP2, POLR3K, DNAJB5, MAP1LC3B, EEA1, TRIM13, MCM8, YPEL5, UVRAG,
CREB3L4, RAB5B, LBH, HIP1, PXMP4, DMWD, MRPL18, MXD4, NXNL2, HNRNPUL1, PPP1R12C, UBE2S, OTUD5, ENTPD4, KPTN, HIRIP3, CALM3, YIF1B, H4C13, DCTN5, PPIB, EARS2, GALNT18, DNAL4, TMC4,
HMOX1, ELAVL1, RUVBL1, FAHD1, PPP1R15B, IRF7, STX7, SOCS5, SLC15A4, MTOR, STX18, CHPF2, CIDECP1, DKK1, MAN2C1, H2BC4, MAPK9, VEZT, ZNF691, EHD1, BRAP, PPP2R5B, UXT, TFAP4, HNRNPL,
HOOK1, RAD23A, SWSAP1, RPL3, SIX5, DRAP1, OGG1, ORAI3, DCAF11, SAP30L-AS1, ZNF680, DUSP4, SRP19, FAR1, RBSN, MAST4, SLX9, RAD52, GLRA3, YIF1A, PEF1, HNRNPH3, TMEM120B, SELENOO, EPC1,
POLRMT, TYK2, HGS, CCDC61, AMOTL2, TMEM223, RHPN1, ZNF670-ZNF695, SEPTIN9, MBOAT2, USP31, PHIP, ABCB6, JMJD1C, ORMDL1, ENTPD6, ADRM1, SKIL, OIP5-AS1, ULK3, ADM, CHMP2A, CCN2, PNPLA6, FADS1,
H4C4, ZNF195, CNST, XRCC3, IQCH, MRPL37, RBM39, ATXN2, RPL10, TRIM28, GPN2, H3C12, EIF5, ZNF281, FBXO17, RGS5, SLC30A6, TSLIG3B, KANK3, ATF4, INO80E, EIF4E2, ZNF799, FNDC3B, PRKAB2,
RSAD1, MRPS23, AMDHD2, H3P6, ZBTB4, RCOR1, ARL16, H3-3A, PARP2, ARVCF, UBTD1, LCMT1, HSPA2, UCKL1, GTPBP1, MAT2A, DCAF7, LSM14A, GABPB2, RBX1, PIMREG, LDHA, ATAD2, SLC25A37, VIM,
PGP, HINFP, KCTD15, NOSIP, MRPL28, DCAF10, GPS2, DDAH2, HYCC1, DDX39A, PTP4A1, KLHL12, GLIPR1L2, LRFN4, DELE1, NDUFA12, NRCAM, HNRNPR, NKIRAS2, TFPT, RIT1, PDPK1, INTS13, CETN4P, ELOC,
THNSL1, PRPF8, EIPR1, RBM25, MFSD11, AKAP8L, KIF1B, KLC1, CEP89, EPHA7, PRC1, PPP1R3C, NUMB, NPHP4, JUND, LETM2, H2BC21, RFX1, ATG16L2, RNF139, BRIX1, RICTOR, TMEM45A, ZNF575, BTD,
PHPT1, MRPL39, YPEL2, DROSHA, SCAMP3, POLD1, RPS26, NQO1, ASPSCR1, SNAPC5, MRPL58, ENDOV, UBE2R2, ZMYM2, TAX1BP3, KATNAL2, LASP1, OGA, GNA11, ZBTB1, UBALD2, RPS20, EZH2, ETFB, RAB40C,
CDR2, ITGB5, AP4M1, RANGRF, HNRNPAB, TGFBR2, FKBP9, FBXL6, PMS1, PEPD, RRAGC, EME2, POMP, CITED2, OST4, ZMYM4, CPEB2, GBA1, CCDC38, PSME3, ZER1, GLI4, MMS19, RBM15B, AZIN1,
RNF121, AKAP1, AVPI1, FZD4, MILIP, IFT56, NXF1, H4C8, SHPK, MEF2A, SRSF7, WDR5B, ZNF837, GTF2A2, PXMP2, LSM4, APPL1, CPEB4, EMC6, CYC1, ATL3, TCF7L2, ARAF, ATPAF2, DIAPH3,
TUFM, COPS7B, CNTN1, MIR1908, COL4A5, METTL21A, H2AC21, WDR35, G6PC3, CCNG1, CIAO3, ADCK5, FBXO31, ZNF398, SLC4A2, LACTB2, HDAC7, RRP36, H2AX, TUBA1C, YJU2, AKAP13, H2AJ, STIP1, CNPY3,
TMSB10, SEC22A, MAPK8IP3, ZNF174, BPTF, MIR1539, RPN2, H2BC17, TRMT6, ST20, MIR639, JAG2, TULP3, SMAD2, PAFAH1B2, TXNDC16, MAML1, SGF29, NRXN2, LRR1, MAPK6, ALKBH5, DOLPP1, DCAKD, ZSWIM4,
KDM5A, RBM27, RNF34, ARID4A, CDCA2, TUBGCP6, RAD51AP1, PIKFYVE, PHF21A, GLS, MIR150, RMND5B, SLC25A42, CYTH2, PPFIBP1, UNC50, ATP6V0D1, AMD1, LCORL, SERP1, LMNB1, ST3GAL3, EDN1, TMEM9B, BAIAP2,
CENPA, TEN1-CDK3, RPS6KA5, DNM2, UTP18, ZNF789, MIEF2, NGRN, PCID2, BRIP1, RFX2, MED23, PAFAH2, FKBP3, DEDD, AGPAT1, TSN, HDAC11, RABAC1, SACK1D, MRPL38, HSPA8, NUP62, CAVIN1, R3HDM1,
PFN2, DDB1, WDR45, EEF1B2, RPA1, SLC25A28, NEMP1, MCPH1, DGCR8, SURF6, NOL11, CAD, RPL4, GTF3C3, SLC19A2, HMGB2, PKNOX1, SYCE2, HBP1, MIR4470, UBE2D2, SP4, MRPL40, IPO4, H4C1,
RIN1, RELB, FKBP8, ARPC1B, MDP1, MMAA, RPPH1, IGSF9B, DPY19L4, SF1, MAP4K2, GPAM, GOLPH3L, ZNF443, IL11RA, RPLP0, ANKRD11, CD63, CEP57, VPS33A, PIGO, RCOR3, ZNF623, ABCB8, SLC25A6,
RNASEH1, DHRS13, HAGHL, TIMM13, TM9SF1, H2AC17, AAGAB, TMED2, URM1, SH2B1, ACOT8, KHDC4, LRP10, ORC2, B3GAT3, KCTD5, FIZ1, CEBPG, FBXO22, MRPL16, OXSR1, NUCKS1, ERCC2, ADORA2B, THEM4,
TMEM91, WASHC5, BASP1-AS1, MCEE, SARS2, UACA, SFSWAP, ZDHHC9, LRPPRC, PWWP2A, GAS5, LINC01433, NDRG1, COPS3, VAMP1, GNPTG, ZNF143, GATAD2A, RPS11, PHLDA2, POLE, PTPN2, DCAF15, PGAM5, SETD7,
ADPGK, MARCHF2, GEMIN7, CEP131, MPDU1, AURKAIP1, COMMD1, ATAD2B, ZCCHC3, MRPL21, COQ7, RRBP1, TAGLN2, TFPI2, RPL23, RNFT2, LDHB, MTFR1, SCAF1, KAT8, ZDHHC13, GNB2, ITFG2, ZFP91-CNTF, CHCHD7,
RAD1, EXD2, RUVBL2, CD320, RPIA, RRM2, PRR7, ST6GAL2, GTF3C2, WFS1, POLR2A, BCAS3, PYGM, NPLOC4, NANP, PPP4R3A, NR1H2, EIF4G2, PCYT1A, ATP2A2, PC, CBX5, CHAF1A, PHTF2, PAF1,
GSTP1, ZSCAN20, ANP32E, ERI2, SPRY1, NIP7, MAP3K8, ZNF384, PKM, ERI3, ZBTB45, MIR4651, SFXN5, ZNF254, SIPA1, ZNF726, PGK1, USF3, ZNF823, IST1, OGT, CLN8, FANCD2, EIF1AD, SYNRG,
DNAI3, AP3M2, MED29, MPHOSPH8, CCDC77, CNNM3, PHF12, SELENOW, RPS27L, CCDC107, TRIM32, COPS4, LLGL1, MAML3, PRKACA, U2AF2, RTN4, CHAC2, VPS28, SFPQ, ADO, TK1, PAIP2B, CAMTA1, POLR2I,
CHD6, TXLNA, GDI2, CDC25A, BMF, DYNC2I2, GPR39, PRTG, NOLC1, JMJD7, ZNF18, INPPL1, NAXD, POLR2H, NUTF2, CISD3, ZNF740, B3GNT9, B3GALT4, RBL1, TRIM45, OSBPL3, ACBD5, HSD17B12, SREBF2,
EPB41, TEN1, ZNF718, DPP3, LINC00473, E4F1, ASXL1, TAOK2, MSH2, ZNF574, STRN, FICD, PADI2, AAK1, HES4, AMER1, KLF5, SYVN1, ABHD12, JOSD2, POLR3B, BIRC6, PLCB4, TOMM5, SMARCD2,
MTHFD2, WDR6, NUFIP2, REXO4, CCNK, KLHL25, MIR4519, DRG2, CEP152, ASH2L, CYB5D2, BRWD1, PPP1R37, MIR4530, MDH1, KAT2A, PET117, ZNF101, TJP1, DXO, PCF11, SQLE, POR, GAN, ZFYVE21,
ZFP91, EIF4A1, COA5, CNNM2, SNRNP25, SECISBP2, LAPTM4A, MAPK1IP1L, PTK2B, PUS1, AKR1B1, PIP4K2B, MKKS, ARIH1, NUDT16L1, FBXO24, CDK11B, RFWD3, PPP1R35, TMCO6, NOP53, PRKD2, LRP6, MIR22HG, NGDN,
ZNF687, KLF10, SIRT4, SMURF2, ABHD5, IGHMBP2, MACROD2, SLC1A5, PDE6D, SLC25A45, SDC2, TBK1, CYB5R5, TBC1D10A, RCE1, DSTYK, NUBP1, HCG25, OTULINL, SNX17, UBTF, TRIP12, PRMT1, ZFAND5, TUSC2,
ATP6AP1, AMZ2P1, AKR1E2, ITGA3, AKAP10, STARD7, KAT6B, PTBP1, FPGS, RPLP1, ZNF77, FUS, DNAJB2, NFATC2, PLEKHH2, EPM2AIP1, ANKRD16, MIIP, HOXD8, FHIT, ADPRS, CKS2, PTPN13, CPPED1, H3C10,
ANKRD27, STAT2, B4GALT7, POLE3, SCARNA2, ATP6V0A2, SEC23A, CALM2, AMIGO3, TLNRD1, TYW5, PDE4A, COG8, RHPN2, TRAF2, SHKBP1, ADAM17, ACOX1, ZNF670, USP32, DUSP10, NCK1, COPG2, OVCA2, ERN1,
SSR4, CHAC1, BANF1, UPRT, COL5A1, ZNF678, PCP4L1, HAP1, INTS4, PSMD3, DCAF4, CSNK1G1, PCLAF, CALM1, FRYL, AP2A1, SLC25A51, TMBIM4, IP6K1, GALNS, JMJD6, GPBP1, DRC3, SUN2, CLPX,
MTA2, HSPA5, SERTAD1, MYH10, AGK, HACL1, TOM1L2, DERA, LMBR1L, OTUB2, RPL26, AARS1, TMEM179B, MON1B, SNRPB, TMEM170A, ZBTB35, UNC45A, ZNF555, GFPT1, TXNDC17, CRKL, IER5, WDPCP, RBMX,
MPZL1, RPUSD3, PAN2, RAD51AP2, ZNF774, H1-4, GXYLT1, ALKBH7, SRM, MRPS34, DLGAP1-AS1, UPP1, UTP4, SMOC1, HNRNPA0, SLFN5, NOP56, TRIM35, KIF21A, MIR4442, MIR17HG, TECR, IKBKG, KIAA0753, MIR320A,
CYCS, DHCR7, LMO4, RAP2B, ERV3-1, ERCC1, DVL2, MCOLN1, ZNF696, NT5DC3, LTN1, CTNNB1, FBXW4, B9D2, SIRT7, ZBTB8B, CNEP1R1, H2AZ2, ZNF17, MRPL48, NSA2, ERICH1, SPTLC2, TMEM53, FBF1,
TAS1R3, RHBDD1, RAB11B, RIC8A, UAP1, WASF3, USPL1, HERC3, JMJD7-PLA2G4B, INTS1, PLD3, MED7, MIR4754, PLOD2, KCTD7, ZNF8, EIF4A2, FASTK, CBLB, ATP6AP2, ACLY, MDM2, WTAP, ZNF669, PDCD2L,
SLC52A2, PUF60, DNAJA1, PCBP2, ORMDL3, NF1, XTBD1, VBP1, PEMT, ATG9A, HNRNPLL, SUOX, DYNC1H1, KLHL11, ZSWIM8, AP3S2, ZMYM5, MSMO1, HTT, ARL6IP1, GFM2, OSBP, PTCD1, HNRNPA2B1, PDP2,
PPP1R15A, UBE2Z, GUSB, CRYZL1, FKBP14, CDK16, RPS7, UBFD1, ACTR2, EPHA4, PRKRIP1, ZNF653, RHOT2, RAB4B-EGLN2, DDIT3, ME2, MRPS26, PIN1, BAD, BMAL1, MRPL20, PCNA-AS1, C2CD5, IBA57, RBM42,
SPPL2A, ZNF517, CYBA, SCAF8, LRSAM1, CSAD, SPHK2, AAMP, SPPL3, DDA1, HLTF, FADS2, ZNF417, PPIA, PLK2, SRSF2, THUMPD1, THAP8, NFAT5, SLC27A1, EIF1AY, IRS2, KBTBD4, PRPF18, SETD1A,
KDM6A, ABCB10, MEGF9, ARL4A, IL6ST, FOXN2, PEX13, ZSWIM3, USP20, METAP2, ZRANB3, HERC1, FAN1, PRECSIT, MAP3K3, NMT1, RBM15, HSP90B1, MCRIP1, TRIB1, CALR, POP4, TAF13, H4C3, EIF2A,
RWDD4, ARL15, ZNF595, ACTR1B, CBX8, RUSC1-AS1, DCAF5, GLRX5, KIAA0232, SPAG9, HNRNPH1, GOLT1B, CERS6, SECISBP2L, AUP1, MIDN, COX5A, PRR11, SEC16A, POGZ, UGDH, NIBAN2, TP53RK, PDXP, SSBP2,
ALDH3A2, RPS23, OGFOD2, ALG11, MRPS12, SLC38A10, TATDN3, SORT1, NANS, CRTC2, USP30, MECP2, GBF1, IER3, POLR3D, COX6B1, VRK2, TTLL5, ZNF418, ZSWIM1, MAP3K14, FAM120AOS, TRAFD1, SYNM, HMGCR,
PEX3, HMGCL, DGAT1, DDRGK1, ZNF14, TUBB4B, ZNRF2, HYKK, AACS, YPEL4, DDX49, PELP1, EPN1, ZNF714, CLK1, INCENP, TARS2, GOT1, OAZ1, DEAF1, BPGM, TIGD1, AURKB, CDK5R2, TMEM101,
SLC39A13, SYPL1, RPS9, CPSF7, RGL2, BUB3, ZNF341, SLF2, ZNF337, NDUFS3, SMAD5, GPAA1, SSBP3, PLCL1, WDR24, LMTK2, STX18-AS1, CCAR2, AKTIP, MIR4479, TAF7, MTMR12, SMYD4, CHFR, MIR636,
RBM4, DERL2, BABAM1, PMF1-BGLAP, COPS7A, CCNG2, XKR9, ZIC5, ZBTB37, ABHD10, ATP5PD, NDUFB7, WDFY1, CNOT1, CRLF3, UQCRQ, CCDC88A, FGD6, ZNF776, RABGEF1, PLIN3, LMAN2, MRPL46, ADAT2, AASDHPPT,
NFKBIB, G3BP1, TMEM161A, ZNF672, LIMS1, RNU12, ASPM, SP1, SLC25A22, ABCA7, SHARPIN, CHD8, ULBP1, CCNI, TRMT10A, CD68, UBE2I, FOSL2, NLE1, BBS12, DNAJC7, EDA, LRCH4, HSD3B7, HEY1,
EIF2B3, SEPTIN2, CAST, NFATC2IP, USP36, COX20, SAP30L, SNHG15, NSL1, NSMCE1, PLK1, CGRRF1, USP39, ABHD8, CRACR2B, WDTC1, MCU, RPL36, TPRKB, CYP2R1, HEMK1, SSBP1, SELENOI, SRRT, ATP6V0B,
COPZ1, PRADC1, ALKBH2, FKBP1A, ITGB1, PSMD8, WDR55, RNF5P1, PTOV1, ARMC7, ZNF251, ARFGAP2, RAD9A, PPP3CA, FAT1, RAB8A, NAT14, ATXN2L, ZC3H6, FGFR1OP2, IK, HEXA, PRPSAP1, RPL12, TPI1,
MTF2, DOLK, NCOR1, CTNS, PCYT2, ACAA1, STK17A, ABCA11P, DBP, HPCAL4, ZSWIM7, PIDD1, GNL3L, ABCF3, TRAPPC11, MLF2, VGF, RCCD1, NELFB, CDK10, GLCE, P2RX4, CCT3, LAG3, SNRPD1,
PLEKHM3, PDIA6, ZBTB3, CHD2, NDUFS7, ZNF430, RAB10, ZNF211, DDX46, ZNF92, INTS5, RPH3AL, FKBP1A-SDCBP2, PDZD7, HNRNPF, NAGK, GGA2, ZNF724, CCT7, IRF2BPL, RNF13, GDI1, KDM5C, TOP2A, PPOX,
MRPL53, SDHAF2, TUFT1, IDH3G, SUV39H2, TMEM94, TRAPPC6B, CENPBD1P, CCDC137, GALE, METTL23, CPSF2, NXT1, SCAMP2, ABHD2, NUF2, TRIP4, ATL2, GEMIN4, GRAMD2A, JUP, TUT7, CAPRIN1, STX16-NPEPL1, ELAC2,
ATRN, GNA12, ZDHHC12, MEGF8, OS9, PGAM2, VCP, ZC3H3, ZNF138, DCUN1D4, TLN1, PRR13, RAB4B, IER5L, RNU4ATAC, NKIRAS1, COPE, TPCN1, SNX5, ZNF141, DHDDS, ATP1A3, DDX51, RAB5C, PTMA,
HDAC10, TLE6, CCDC121, WDR90, PSCA, EIF1, SMG6, IRF8, NOP2, SLC39A1, ZNF786, MTG1, TMEM198B, PJA2, BAMBI, GUK1, AFF4, KANSL2, TOMM6, EFCAB11, METTL1, PARL, SUFU, RPL38, MAF,
OSGIN1, KMT5A, EXOSC4, ZNF579, MCM7, DPP7, DLGAP5, NAPRT, CDK11A, AJUBA, SKA2, CREB3L3, RELCH, EEF1AKMT1, AFG3L1P, USP1, PPM1D, SRSF1, RUSC1, JRK, GANAB, RSBN1L, GFM1, RHOB, SLC35B2,
JMJD4, SAT1, RPS6KB2, NF2, DPH7, MRPL34, GTF3C5, SNRNP70, FAM131A, SPRYD3, TMEM72-AS1, CHCHD2, MIR3613, KDM4A, YWHAQ, HNRNPK, SNHG7, EXOSC6, PABPC1L, EED, CUL7, KDM1A, BMS1, CYB5A, CHTF8,
GPRC5A, ZDHHC24, STK11, ZNF431, TEFM, RPL18A, MIR3188, SMPD1, UBE2B, SCAND2P, ATR, SFR1, FOS, PRPF31, P4HA1, UBE2G1, SMG9, NDUFB1, CNPY2, MTG2, RPL36AL, CAMSAP2, CHTF18, MIR1292, DECR2,
TGFB2, LAPTM4B, MSH4, MOB1A, LENG1, UBE2M, NR3C2, TMTC4, TOP3B, GALNT14, SNHG12, BLOC1S3, XAB2, JPT1, RECQL, SNHG5, DUSP5, CEBPA, UBA2, KPNB1, ATP5F1B, AKAP5, KAT6A, DRC12, RAD23B,
CDK5R1, TRAPPC2L, HOXC9, COL4A6, FOSL1, BMS1P4, TMX2-CTNND1, RUSC2, ATP5F1E, LIN37, ABHD17B, CCDC59, CCDC24, DNAJC9, ZFAND2B, CNOT8, FLAD1, MANBAL, TTC23, IFT27, S100PBP, ARL8B, NECAB3, WFIKKN1, ANKRD54,
TEAD1, RMRP, MTIF2, NDUFA9, MIR3652, HNRNPC, MLH1, MDK, ITSN1, PSAP, RPUSD1, ZNF775, SARAF, POLD4, ASPH, VPS13C, PRPF40B, EPHA2, AAAS, MPV17L2, TBCE, DNAJC4, MTHFR, ARRDC4, INAFM1,
NDUFA10, MIR3175, KANSL3, RPS15A, H2BC11, ADAD2, SIX1, ADAT1, TTBK2, TINF2, PPP1CC, CRBN, PIGN, HIF1A, MUS81, LIG1, GLCCI1, ZNHIT2, TFB2M, HRAS, DYNC2I1, MEA1, MAF1, TMSB4X, CRELD1,
BAZ1B, TMEM134, TESK2, UBP1, HEMK2, HES1, ZNF75A, ETV5, VSTM2L, NFKB2, LY6K, MIR181A2HG, VTRNA2-1, TOB2, PPP2R5E, AFMID, FAM117A, SRP54, STARD5, RSPH4A, DNAJC2, COX10, RASSF4, JPT2, NUDC,
RAD17, RABGGTA, ENO1-AS1, ASF1B, ANKZF1, TOMM40L, IL4I1, SPC24, AP4E1, SCAI, DPY19L3, RNPS1, SLC46A3, HJURP, TFRC, FOXO1, CTTNBP2NL, HAGH, COX8A, MBTD1, ZC3H10, STT3A, NBPF1, OTULIN, RMI2,
TRMT112, NSMCE2, MIR3178, JAG1, CEP95, MDC1, CLIC4, TMEM190, PSMA3-AS1, RGS9BP, IPO9, TONSL, SAR1B, NUP98, DNAJC27, DENND4B, NUMBL, ZWILCH, PARK7, PGD, ZNF425, PCDH10, MIR3655, DDX1, GADD45B,
MEX3C, WBP11, RPL18, LIX1L, CLCN6, STX16, DNAJB1, CPSF4, SLC33A1, IGF2BP3, INTS3, ACAP2, POLR2M, ARMCX5, GATAD2B, MRTFA, PCYOX1L, ULK2, ATF7, RBM28, HOMEZ, MIR658, RNF135, RANBP2, UBXN1,
BTG1, STIL, BNIP3L, MRPS7, ISG20, DIAPH1, RNASEH1-DT, TUBGCP5, RPS16, ECI1, SUPT5H, MAP2K3, YY1, CLUH, PSMD4, GPR108, FDFT1, STARD3NL, TSPAN15, PIM3, SSH3, PANK2, H3-3B, AK2, FBXL7,
PMF1, HEATR5A, CREM, ACTL6A, MRPL24, RARS1, RBM14-RBM4, MYL6, PDIA4, SNORD12C, ZSCAN32, NXPE3, GBA1LP, POLD2, TKFC, YBX1, CLTCL1, GYS1, ROGDI, PTMS, SIRT2, PACSIN2, MLX, PGAP2, MYH14,
NUCLEOLIN, VAT1, SNHG10, JUNB, LBX2, CIT, YWHAE, TCF12, AP1G1, RND1, PSME4, UBB, PNKD, PNN, MAP2K1, HS3ST3B1, RIC8B, RAB3A, ZNF552, DYNLRB1, MRM1, ARL6IP6, SLTM, RAB40B, LMNA,
CDKN1B, DMAP1, PTPN23, PTAR1, MGAT2, NDUFA2, KIF18B, ZNF778, RAN, GIPC1, MIS18A, KAT5, ZNF784, TMX2, CYLD, LAMP1, POLG2, LYPLA2, ZNF335, NABP1, POU3F1, TMCC2, PYGB, ZNF569, NOC4L,
TIGD7, ENTPD7, EIF2B2, SLC7A5, RNF4, GRPEL1, SLC39A3, TPM2, ZNF564, SMARCA2, MIR1538, TUT1, ZNF768, TDRKH, FOSB, KDM5D, TXN, MRPS33, ZNF3, CRK, TPD52L2, ANO8, MKRN2, VKORC1, SEPHS2,
SFXN3, PALB2, DNAJC14, ARF6, FOXK2, HMGCS1, CLIC3, CDC16, FSCN1, CREB3L2, SPAG7, NPM3, STYX, ZNRD2, H2BC12, NARF, ARPC5L, CUEDC2, SERPINE1, KLF13, AP5Z1, ZNF461, CREB3, PSMB3, ZNF695,
CYP51A1, ELF3, VPS35, MACO1, CANX, RABEP1, H2AC20, GPX1, FANCF, TBL1X, EXT1, CUL4A, H2AC6, ACYP1, PCIF1, CPSF1, GOLGA1, EEF1A1, GGCX, LINC00313, STRADA, STAT3, ATXN10, SLC44A1, MARCHF3,
SLC26A2, PTPN11, HDLBP, UGGT1, SIAH2, INPP5K, H4C2, FYN, PTEN, DENND2C, POLR3A, FOXP1, ACAD10, ORMDL2, GALT, NDUFS1, SUMF2, TMEM120A, FIBP, EMC9, ZFAND3, ID2, GAS2L3, NDUFAF1, FBXL17,
SRSF4, AP3S1, CNP, RAB11A, KCTD2, POLR2L, HSP90AB1, ISOC2, SARNP, PFKFB4, CD2BP2, YBEY, AFG2B, TRNP1, NUP188, ANKRD1, NCAPG2, RNU11, NFE2L1, WBP4, ZNF446, NRBP1, RELA, NFYB, DYRK1B,
GPX4, KMT5C, EIF2AK3, GFER, VPS53, MYH9, ARL6IP4, NAXE, ARHGAP19-SLIT1, GTPBP3, ELK1, IDI1, TBC1D12, TMEM160, GET4, FEM1B, CLCF1, RPL13, FAM76A, EIF2B4, MRC2, CASC3, EDC4, ZFP62, VEZF1,
EIF4EBP3, BBX, PHF21B, SCAF11, MATCAP1, PSMC3IP, OSBPL2, FBXW2, CENPF, FLCN
